Set: PMC7844278-41598 2021 82221 MOESM3 ESM.xlsx-Pathways W Genes Up All three-Unnamed 6
Species: Homo sapiens
Database: Enrichr library Rummagene signatures
Study: PMC7844278
Set type: gene sets mined from supplementary tables of open-access papers
Resource: https://rummagene.com/

Labelled up (121):
AKAP12, ALDH1A3, AMIGO2, ANXA3, ARHGEF2, ASS1, ATF4, B4GALT1, BCL2A1, BIRC3, BMAL2, BTG1, C1R, C1S, C3, CCL20, CFB, CHST11, CLDN1, COL4A1, CSF1, CSF2, CSF3, CXCL1, CXCL2,
CXCL3, CXCL5, CXCL6, CYLD, DAB2, DTX3L, DUSP1, DUSP5, EFNA1, EIF5A2, ERN1, ETS1, FEZ1, FLNB, FOSL1, FST, G0S2, GAB2, GAB4, GBP1, GBP2, GBP3, GRB10, GTPBP2, HBEGF,
ICAM1, IER3, IFIH1, IFIT3, IFNGR1, IFNGR2, IL1A, IL1B, IL23A, IL6, INHBA, IRAK2, IRF1, IRF9, ITGA5, JAG1, KYNU, LAMB3, LAMC2, LCN2, LIF, LTB, MAFF, MTHFD1L, NCF2,
NCOA7, NFKB1, NFKB2, NFKBIA, NKX3-1, NLRP1, OSMR, PDGFB, PLA2G4C, PLAU, PLAUR, PLSCR1, PPP1R15A, PRDM1, PTGS2, RELB, RIGI, RNF41, SAT1, SERPINB1, SERPINB2, SLC11A2, SLC5A5, SMAD3, SMURF1,
SOCS3, SOD2, SPTBN1, STAT5A, TGFA, TLR2, TNFAIP3, TNFRSF10A, TNFRSF10B, TNFRSF10C, TNFRSF10D, TNIP1, TRIM25, TRIO, TYMP, UBC, UBE2L6, UPP1, VAV1, VEGFA, XDH
